Organism: Homo sapiens
Source: Harmonizome dataset DisGeNET Gene-Disease Associations
Set type: disease
Association: gene-disease associations curated from genetic association studies
Measurement: genetic association by data aggregation from genome-wide association and other genetic association studies

Genes (7):
- IL27 (interleukin 27)
- HLA-B (major histocompatibility complex, class I, B)
- MT-CO1 (mitochondrially encoded cytochrome c oxidase I)
- CBLIF (cobalamin binding intrinsic factor)
- MMP1 (matrix metallopeptidase 1)
- IL37 (interleukin 37)
- IL17D (interleukin 17D)

Gene list: Infection By Strongyloides Stercoralis
Link: https://www.disgenet.org/browser/0/1/0/C0277302
